Gene list: srebps
Species: Homo sapiens
Database: Harmonizome dataset GeneRIF Biological Term Annotations
Set type: biological term
Association: gene-biological term associations from literature-supported statements describing functions of genes
Measurement: association by literature curation

Genes (10):
HDAC3, HNF4A, INSIG2, MBTPS2, MED15, MVK, PCSK9, SCAP, SREBF1, SREBF2
